Mouse 373 SMC
Mus musculus, Enrichr library Allen Brain Atlas 10x scRNA 2021

Set type: marker genes of a cell type
Resource: https://portal.brain-map.org/

Up-regulated or higher (63):
Ackr3 Actn4 Amotl1 C2cd2 Cald1 Ccnd2 Cnnm2 Crtc3 Cst3 Ctnna3 Dennd2b Ednra Eif4ebp2 Nbl1 Fermt2 Frmd4b Fry H3f3b Hes1 Ift43 Inpp4b Itgb1 Lbh LHFP Lims1
Lpp Malat1 Map3k20 Mob2 mt-Atp6 mt-Co2 mt-Co3 mt-Cytb Myh9 Myl6 Mylk Nab1 Nrip2 Ntn4 P2ry14 Pde3a Plce1 Plcl1 Pnrc1 Ptma Ptp4a3 Rap1a Rbm39 Rbms1 Rgs5
Rock1 Rplp0 Rps29 Rrbp1 Sdc2 Siral2 Thsd4 Tnfaip1 Tpm1 Tpt1 Uba2 Utrn Ybx1

Down-regulated or lower (489):
1700030F04Rik 2900097C17RIK Abi2 Ablim1 AC154200.1 Actg1 Actr1a Actr2 Actr3 Adgrl3 Aff4 Aftph Akap6 Akap9 Aldoa Ambra1 Anapc11 Ankrd11 Ankrd12 Anks1b Apba1 Aplp2 App Arb2a Arf1
Arf3 Arf4 Arglu1 Arhgap26 Arid4b Arih1 Arl3 Arln Arpp19 Asap1 Ash1l Asxl2 Atf2 Atf4 Atp1b1 Atp2b1 Atp5f1a Atp5f1b Atp5f1e Atp5if1 Atp5mc3 Atp5mf Atp5mg Atp5mj Atp5pb
Atp5pf Atp6v0a1 Atp6v0b Atp6v1e1 Atp6v1f Atp6v1g1 Atrx Atxn1 Atxn2 Atxn7l3b B230219D22Rik B3galt1 Bag1 Bbln BC031181 Birc6 Bmpr2 Bptf Braf Brk1 Bsg Btaf1 Btbd9 C1d Cab39
Calm3 Camk2n1 Camta1 Canx Cbfa2t2 Cbx5 Ccdc124 Ccni Ccnl2 Ccny Cdc42 Cdc42bpa Cdc50a Cdk14 Cds2 Celf1 Celf2 Cfl1 Chd6 Chd9 Cisd1 Ckb Clasp2 Cltb Cltc
Cnot4 Coa3 Cops9 Cox14 Cox5a Cox6a1 Cox6c Cox7a2 Cox7a2l Cox7b Cox7c Cpe Crebbp Cript Csde1 Csnk1a1 Cstpp1 D8Ertd738e Ddx17 Ddx3x Ddx5 Ddx6 Dennd1a Dip2b Dip2c
Dlg2 Dlgap1 Dlgap4 Dnajc5 Dpysl2 Dst Dync1i2 Dynll2 Eef1g Efr3a Ehbp1 Ei24 Eif3h Eif4a2 Eif4g2 Eif4g3 Eif4h Eif5 Eif5a Eif5b Emc10 Etnk1 Exoc4 Exoc6b Fam174a
Farp1 Fbxl17 Fbxo11 Fgfr2 Fis1 Fkbp1a Frmd4a Fto Fus Gabarap Gabarapl1 Gabarapl2 Gdi1 Gdi2 Gm10036 Cycs GM26694 Gm26917 Gm9493 Gnaq Gnb1 Golgb1 Gpatch8 Gphn Gpx4
Grm7 Gsk3b Gtf2i Guk1 H2az1 Hdac9 Hecw2 Heph Higd2a Hint1 Hivep2 Hmgn3 Hnrnpa1 Hnrnpa2b1 Hnrnpa3 Hnrnpc Hnrnph1 Hnrnpu Hp1bp3 Hsbp1 Hsp90ab1 Hspa8 Ift20 Bri3 Itm2c Kansl1
Kcnb1 Kcnq1ot1 Kidins220 Kif1b Kif5b Kmt2a Kmt2e Lamtor2 Lamtor4 Large1 Lcor Lncpint Lrp1b Lsamp Luc7l2 Luc7l3 Mad1l1 Magi2 Manf Map1a Map1b Map2 Map4 Mapk1 Mapt
Marcks Mbnl2 Meaf6 Mecp2 Mef2a Meg3 Mettl23 Micos10 Mkln1 Mlf2 Morf4l2 Mpc1 Mrfap1 Mrpl42 Mrps12 Mrps21 Mrps24 mt-Nd5 Psap Mtcl1 Mtpn Mycbp2 Myo9a Ncald Nckap1
Ncoa7 Ncor1 Ndfip2 Drg1 Ndufa1 Ndufa2 Ndufa6 Ndufa7 Ndufs4 Ndufs6 Nedd4 Nedd8 Nf1 Nfat5 Nipbl Nisch Nktr Nlrc4 Nop10 Npepps Nptn Nrg1 Nsd1 Nsd3 Ntm
Nucks1 Nucleolin Nxf1 Ociad1 Ogt Oip5os1 Orc5 Oxct1 Pafah1b1 Pam Pbx1 Pcbp2 Pcnp Pdap1 Pde10a Pde4b Pdha1 Pea15a Pebp1 Pfdn2 Pfdn5 Pgrmc1 Phf21a Pkia Pkm
Plekha5 Pnisr Pnkd Polr1d Polr2m Pomp Ppdpf Ppm1a Ppm1l Ppp2r5e Ppp3ca Prickle2 Prkacb Prkar1a Prkar1b Prkce Ptges3 Ptms Ptp4a2 Ptprd Ptprg Pum1 Pura R3hdm1 R3hdm2
Rab10 Rab11fip2 Rab14 Rab1a Rab2a Rab6a Rab6b Rab7 Rabep1 Rabgap1 Rabgap1l Rac1 Ralbp1 Ralgapa1 Rapgef4 Raph1 Rbbp6 Rbfox2 Rbm25 Rbm5 Reep5 Rere Rex1bd Rgs7bp Rheb
Rnf11 Rnf187 Rnf7 Rock2 Rpl10a Rpl11 Rpl22l1 Rpl29 Rpl3 Rpl34 Rpl37 Rpl6 Rps18-ps5 Rps26 Rps28 Rps7 Rptor Rsrp1 Rtf1 Rtn3 Rtn4 Runx1t1 Sbf2 Scamp1 Scmh1
Scoc Sdha Selenok Selenot Sem1 Septin7 Serbp1 Serinc1 Setbp1 Setd5 Aig1 Sgip1 Sik3 Slc16a2 Slc25a3 Slc6a17 Sltm Smdt1 Snhg11 Snrnp27 Snrnp70 Snx3 Sobp Son Sorbs2
Sorcs1 Spag5 Spag6l Spag9 Spin1 Spop Sptbn1 Add1 Srp9 Srrm2 Srsf3 Srsf5 Ssh2 Ssr1 St13 Strbp Sumo2 Swi5 Syne1 Syt1 Taf1c Taok1 Taok3 Tbca Thoc2
Thra Timm13 Timp2 Tjp1 Tle5 Tm2d1 Tm9sf3 Tma7 Tmcc1 Tmed2 Tmem126a Tmem234 Tmem256 Tnrc6b Tnrc6c Tomm22 Tomm7 Top1 Tpr Tra2a Trappc6b Trappc9 Trio Tsc22d1 Tsn
Ttc14 Ttc3 Ttll7 Tuba1b Tulp4 Ube2d2a Ube2d3 Ube2e2 Ube2k Ube2w Ube3a Ubl3 Ubn2 Ubxn4 Uqcr10 Uqcr11 Uqcrq Usp32 Usp34 Vdac1 Vti1b Wac Wdr33 Xpo7 Ypel3
Ywhab Ywhae Ywhag Ywhah Ywhaz Zbtb38 Zbtb7a Zfp706 Zfr Zmynd11 Zmynd8 Zranb2 Zwint
